Organism: Drosophila melanogaster
Source: Alliance of Genome Resources disease annotations
Evidence codes: IEA electronic annotation

Associated genes (1):
- Gtpx (Glutathione peroxidase homolog with thioredoxin peroxidase activity): implicated via orthology, IEA based on GPX4 (Hsa)

Disease: spondylometaphyseal dysplasia Sedaghatian type
A spondylometaphyseal dysplasia characterized by neonatal lethality, severe metaphyseal chondrodysplasia with mild limb shortening, platyspondyly, delayed epiphyseal ossification, irregular iliac crests, pulmonary hemorrhage, severe hypotonia and cardiorespiratory problems that has material basis in homozygous or compound heterozygous mutation in the GPX4 gene on chromosome 19p13.3.
Identifier: DOID:0112298
Synonyms: Lethal Metaphyseal Dysplasia; Metaphyseal Chondrodysplasia, Congenital Lethal; Sedaghatian Chondrodysplasia; SMDS
Parent terms: is a autosomal recessive disease; is a spondylometaphyseal dysplasia
